GO term: FAD biosynthetic process
Species: Canis lupus familiaris
Database: Gene Ontology annotations
Description: The chemical reactions and pathways resulting in the formation of FAD, the oxidized form of flavin-adenine dinucleotide.
Identifier: GO:0006747
Synonyms: FAD anabolism; FAD biosynthesis; FAD formation; FAD synthesis; oxidized flavin adenine dinucleotide biosynthesis; oxidized flavin adenine dinucleotide biosynthetic process
Parent terms: is a FAD metabolic process; is a flavin adenine dinucleotide biosynthetic process
Aspect: biological process
Evidence codes: IBA biological aspect of ancestor; IEA electronic annotation

Genes annotated directly (1):
- FLAD1 (flavin adenine dinucleotide synthetase 1): involved in, IEA; IBA
